# antimicrobial humoral immune response mediated by antimicrobial peptide

Organism: Rattus norvegicus
Source: Gene Ontology annotations
Aspect: biological process
Evidence codes: IBA biological aspect of ancestor; IEA electronic annotation; ISO sequence orthology

An immune response against microbes mediated by anti-microbial peptides in body fluid.

Genes annotated directly (5):
- Pf4 (platelet factor 4): involved in, IBA; IEA; ISO
- Reg3g (regenerating family member 3 gamma): involved in, IBA; IEA; ISO
- Camp (cathelicidin antimicrobial peptide): involved in, IBA; IEA; ISO
- Pglyrp4 (peptidoglycan recognition protein 4): involved in, IEA; ISO
- Fam3a (FAM3 metabolism regulating signaling molecule A): involved in, IEA; ISO

Genes annotated directly: involved in, IBA; ISO (18):
Hist1h2bo, Ccl12, Xcl1, H2bcl1, Ccl1, Defa3, H2bcl2, Cxcl6, Cxcl13, Hrg, H2bc6, Hist1h2bq, Hrgl1, Bpifa1, Np4, Defa5, Rnase6, Ccl11

Genes annotated directly: involved in, IBA (26):
- Bpifa5 (BPI fold containing family A, member 5)
- Ccl2 (C-C motif chemokine ligand 2)
- Ccl24 (C-C motif chemokine ligand 24)
- Ccl3 (C-C motif chemokine ligand 3)
- Ccl4 (C-C motif chemokine ligand 4)
- Ccl5 (C-C motif chemokine ligand 5)
- Ccl6 (C-C motif chemokine ligand 6)
- Ccl7 (C-C motif chemokine ligand 7)
- Cx3cl1 (C-X3-C motif chemokine ligand 1)
- Defa24 (defensin alpha 24)
- Defa31 (defensin alpha 31)
- Defa6 (defensin alpha 6)
- Defa8 (defensin alpha 8)
- Defa9 (defensin alpha 9)
- Defal1 (defensin alpha-like 1)
- H2bc4 (H2B clustered histone 4)
- H3c13 (H3 clustered histone 13)
- H3c15 (H3 clustered histone 15)
- Hist1h2bg (histone cluster 1, H2bg)
- Hist3h2ba (histone cluster 3, H2ba)
- LOC120097727 (uncharacterized LOC120097727)
- Ratnp-3b (defensin rat NP-3 precursor)
- Reg1a (regenerating family member 1 alpha)
- Reg3a (regenerating islet-derived 3 alpha)
- Reg3b (regenerating family member 3 beta)
- S100a9 (S100 calcium binding protein A9)

Genes annotated directly: involved in, ISO (60):
Adm Ang App B2m Calca Ccl17 Ccl19 Ccl20 Ccl21 Ccl25 Ccl27 Ccl28 Cxcl1 Cxcl10 Cxcl11 Cxcl12 Cxcl14 Cxcl2 Cxcl3 Cxcl9 Defb1 Defb14 Defb21 Defb22 Defb4
Defb43 Defb5 Dmbt1 F2 Fau Galp Gapdh H2bc12 H2bc12l1 H2bc14 H2bc18 H2bc21 H2bc27 H2bc3 H2bc8 H2bc9 Hamp Hmgn2 Leap2 Lgals3 LOC100361866 LOC134485743 Ltf Nppb Npy
Pglyrp1 Pglyrp3 Pla2g1b Ppbp Rnase3 Rpl39 Rps19 Tac1 Tslp Vip

Further genes annotated to more specific terms (6):
Elane, Fam3d, Klk5, Klk7, Lgals4, Mmp7

Identifier: GO:0061844
Synonyms: antimicrobial peptide-mediated antimicrobial humoral response
Parent terms: is a antimicrobial humoral response
Child terms with annotated genes: antimicrobial peptide production (6)
